Gene list: positive regulation of lipid storage
Species: Homo sapiens
Database: Harmonizome dataset GO Biological Process Annotations 2015
Description: Any process that increases the rate, frequency or extent of lipid storage. Lipid storage is the accumulation and maintenance in cells or tissues of lipids, compounds soluble in organic solvents but insoluble or sparingly soluble in aqueous solvents. Lipid reserves can be accumulated during early developmental stages for mobilization and utilization at later stages of development. (Gene Ontology, GO_0010884)
Link: http://amigo.geneontology.org/amigo/term/GO:0010884
Set type: biological process

Genes (20):
ACACB, APOB, APOC4, C3, CD36, CIDEA, EHD1, FITM1, FITM2, HILPDA, LPL, MSR1, NFKB1, NR1H2, OSBPL11, PLA2G10, PLIN5, SCARB1, SREBF2, ZC3H12A
